Gene set: burn
Species: Homo sapiens
Database: Harmonizome dataset GeneRIF Biological Term Annotations
Set type: biological term
Association: gene-biological term associations from literature-supported statements describing functions of genes
Measurement: association by literature curation

Genes (34):
GH1 SCN9A IL10 GHRL VEGFA LCN2 IGF1 CHGA CALCA TNFRSF10B NFKB1 TRIM63 MT-ND1 TNFSF12 FBXO32 MMP9 EEF2K MMP2 COMT IGFBP3 AMY1A GSN IL2 CRP CPB2
TREM1 HMGB1 AQP3 EEF2 TNF DEFB1 CCL27 APCS CD14
